Organism: Bos taurus
Source: Gene Ontology annotations
Aspect: cellular component
Evidence codes: IBA biological aspect of ancestor; IEA electronic annotation; ISS sequence or structural similarity

Genes annotated directly (5):
- SLITRK3 (SLIT and NTRK like family member 3): is active in, IBA; IEA | located in, IEA
- NLGN2 (neuroligin 2): located in, IEA
- GLRB (glycine receptor beta): located in, IEA
- SLC4A10 (solute carrier family 4 member 10): located in, ISS
- IGSF9B (immunoglobulin superfamily member 9B): located in, IEA

Genes annotated directly: is active in, IEA (40):
ABHD6 ACAN AP3M2 ATP2B2 BAIAP3 BSN CACNA2D1 CACNA2D3 CALB1 CLCN3 CNR1 CNTN5 CNTNAP4 DAG1 DRD2 EFNA5 FGF22 FGF7 FUS GABARAP GABBR1 INSYN1 KIF2A LAMP5 LHFPL4
LRFN4 LRRTM1 MDGA1 MKLN1 NPY PCDH17 PRAF2 PTPRO SEMA4D SEMA7A SLC6A1 SLC6A6 SST SV2A TRPV1

Genes annotated directly: is active in, IBA (8):
ARHGEF9 GABRB2 GABRP GABRQ GABRR2 NXPH2 NXPH3 PCLO

Genes annotated directly: is active in, IBA; IEA (6):
NXPH4 NXPH1 GABRR3 SLITRK1 LRFN5 GABRB1

GO term: GABA-ergic synapse
A synapse that uses GABA as a neurotransmitter. These synapses are typically inhibitory.
Identifier: GO:0098982
Parent terms: is a synapse
